Set: Liver_CT2_TBet low Liver NK cell
Species: Homo sapiens
Database: Harmonizome dataset HuBMAP ASCT+B Annotations
Link: http://purl.obolibrary.org/obo/CL_0000623
Set type: cell type
Association: gene-cell type associations from curated genetic association studies
Measurement: association by various assays and literature curation

Genes (7):
CD69, CXCR6, EOMES, ITGA1, ITGAE, NCAM1, TBX21
